Organism: Homo sapiens
Source: Harmonizome dataset PFOCR Pathway Figure Associations 2024
Set type: pathway
Association: protein-pathway associations extracted from figures in published literature
Measurement: association by literature curation

Genes (9):
- AKT1 (AKT serine/threonine kinase 1)
- AR (androgen receptor)
- EGFR (epidermal growth factor receptor)
- ESR1 (estrogen receptor 1)
- MAPK1 (mitogen-activated protein kinase 1)
- PIK3R1 (phosphoinositide-3-kinase regulatory subunit 1)
- PTK2 (protein tyrosine kinase 2)
- SRC (SRC proto-oncogene, non-receptor tyrosine kinase)
- STAT3 (signal transducer and activator of transcription 3)

Set: PMC10949534__F11
Integrating network pharmacology with molecular docking to rationalize the ethnomedicinal use of Alchornea laxiflora (Benth.) Pax & K. Hoffm. for efficient treatment of depression (Pathway Figure Optical Character Recognition, )
Study: PMC10949534
Link: https://pfocr.wikipathways.org/figures/PMC10949534__F11.html
